# perinuclear theca

Organism: Homo sapiens
Source: Gene Ontology annotations
Aspect: cellular component
Evidence codes: IDA direct assay; IEA electronic annotation; ISS sequence or structural similarity

A condensed cytoplasmic structure that covers the nucleus of mammalian spermatozoa except for a narrow zone around the insertion of the tail. It shows two distinct regions, a subacrosomal layer and, continuing caudally beyond the acrosomic system, the postacrosomal sheath. The perinuclear theca has been considered a cytoskeletal scaffold responsible for maintaining the overall architecture of the mature sperm head; however, recent studies indicate that the bulk of its constituent proteins are not traditional cytoskeletal proteins but rather a variety of cytosolic proteins.

Genes annotated directly (2):
- ACTL9 (actin like 9): located in, IDA PMID:33626338; IEA
- WBP2NL (WBP2 N-terminal like): located in, ISS; IEA; ISS PMID:17289678

Genes annotated directly: located in, IDA; IEA (4):
- CYLC2 (cylicin 2)
- CCIN (calicin)
- ACTL7A (actin like 7A)
- CYLC1 (cylicin 1)

Genes annotated directly: located in, ISS; IEA (8):
- ACTRT3 (actin related protein T3)
- CAPZA3 (capping actin protein of muscle Z-line subunit alpha 3)
- FABP9 (fatty acid binding protein 9)
- FNDC8 (fibronectin type III domain containing 8)
- ACTRT1 (actin related protein T1)
- CAPZB (capping actin protein of muscle Z-line subunit beta)
- GSTO2 (glutathione S-transferase omega 2)
- ACTRT2 (actin related protein T2)

Identifier: GO:0033011
Parent terms: is a cytoskeleton; part of perinuclear region of cytoplasm
Child terms with annotated genes: cytoskeletal calyx (3)
